Cell type: Beta cell(β cell), Blood
Species: Homo sapiens
Database: CellMarker 2.0
Cell Ontology: CL:0000169
Papers: Human B-1 Cells and B-1 Cell Antibodies Change With Advancing Age. Frontiers in immunology 2019 (PMID 30941130) | N-Glycosylation Site Analysis of Citrullinated Antigen-Specific B-Cell Receptors Indicates Alternative Selection Pathways During Autoreactive B-Cell Development. Frontiers in immunology 2019 (PMID 31572358) | Integrative statistical analyses of multiple liquid biopsy analytes in metastatic breast cancer. Genome medicine 2021 (PMID 34001236) | The Pathogenesis of Eosinophilic Asthma: A Positive Feedback Mechanism That Promotes Th2 Immune Response via Filaggrin Deficiency. Frontiers in immunology 2021 (PMID 34484176)
Tissue: Blood
Condition: normal

Marker genes (20):
- CD20+: experiment (PMID 30941130)
- IL-33: experiment (PMID 34484176)
- EPHB2 (EPH receptor B2): reported as ERK; experiment (PMID 34484176)
- STAT3 (signal transducer and activator of transcription 3): experiment (PMID 34484176)
- CD38 (CD38 molecule): experiment (PMID 30941130)
- CD19+: experiment (PMID 30941130)
- TSLP (thymic stromal lymphopoietin): experiment (PMID 34484176)
- XBP1 (X-box binding protein 1): reported as XBP-1; experiment (PMID 30941130)
- BCR (BCR activator of RhoGEF and GTPase): experiment (PMID 31572358)
- CD43+: experiment (PMID 30941130)
- ERBB2 (erb-b2 receptor tyrosine kinase 2): experiment (PMID 34001236)
- MUC16 (mucin 16, cell surface associated): experiment (PMID 34001236)
- CD27+: experiment (PMID 30941130)
- s-SHM: experiment (PMID 31572358)
- ERBB3 (erb-b2 receptor tyrosine kinase 3): experiment (PMID 34001236)
- PRDM1 (PR/SET domain 1): experiment (PMID 30941130)
- PAX5 (paired box 5): reported as PAX-5; experiment (PMID 30941130)
- MTOR (mechanistic target of rapamycin kinase): experiment (PMID 34001236)
- PRTN3 (proteinase 3): reported as ACPA; experiment (PMID 31572358)
- IL-25: experiment (PMID 34484176)
